# Ig I-set

Organism: Homo sapiens
Source: Enrichr library Pfam InterPro Domains
Set type: genes whose proteins contain a domain or belong to a family
Resource: ftp://ftp.ebi.ac.uk/pub/databases/interpro/

Genes (126):
LINGO3 LRRN1 MYOM3 MYOT MAG KALRN IGSF9 NPHS1 HMCN1 MYBPHL ISLR NCAM2 NFASC NEO1 SIGLEC6 TRIO IGSF5 KDR LRIG2 OBSCN NTRK2 LINGO1 PRTG KIRREL1 ROR2
SDK1 LRRC24 NTRK3 LRIG3 LRFN2 UNC5C IGFBP7 NRG2 CDON UNC5A PTPRF PDGFRA LRFN3 CNTN5 LRIT3 FGFRL1 CNTN2 FSTL5 LRIT2 CNTN6 NEXN CNTN4 L1CAM CADM2 NCAM1
IGLON5 PALLD FGFR3 CNTN1 PXDNL ROBO1 ROBO4 LRFN1 LRIG1 MYPN FGFR4 IGFN1 LSAMP PAPLN UNC5B KAZALD1 BOC VCAM1 PTK7 IGDCC3 PXDN KIRREL3 LRRN3 ISLR2 ROR1
OPCML NRCAM LINGO2 WFIKKN1 CCDC141 MDGA2 MYLK PTPRD CADM4 LRRC4B IGSF10 DSCAM MFAP3L SIGLEC1 NPTN LRRC4C MYBPH ALPK3 MYBPC1 DCC FLT4 MUSK FGFR1 HSPG2 HNT
ROBO2 IGDCC4 DSCAML1 ICAM5 ADAMTSL3 LRFN5 ESAM CNTN3 ROBO3 WFIKKN2 CEACAM7 IPR013098 NEGR1 IGSF22 LRFN4 CILP2 IGSF9B LINGO4 TTN FSTL4 LRRN2 CHL1 CXADR KIRREL2 IGFBPL1
FLT1
